Ictalurus punctatus: curated Gene Ontology annotations (part 2 of 2)
Source: UniProt-GOA
Evidence codes: EXP inferred from experiment; IC inferred by curator; IDA direct assay; IEP expression pattern; IMP mutant phenotype; IPI physical interaction; ISS sequence or structural similarity; ND no data; TAS traceable author statement

cellular_component (cellular component, GO:0005575)
- APOA1: is active in, ND

cytoplasm (cellular component, GO:0005737)
- rpl30 (Large ribosomal subunit protein eL30): located in, ISS
- rpl31 (Large ribosomal subunit protein eL31): located in, ISS
- rpl36 (Large ribosomal subunit protein eL36): located in, ISS
- rpl7a (Large ribosomal subunit protein eL8): located in, ISS
- rps28: located in, ISS
- rps3 (Small ribosomal subunit protein uS3): located in, ISS
- rps17 (Small ribosomal subunit protein eS17): located in, ISS
- rps2 (Small ribosomal subunit protein uS5): located in, ISS
- mvp (Major vault protein): located in, ISS
- rps15a: located in, ISS
- IF2A (Eukaryotic translation initiation factor 2 subunit 1): located in, ISS
- rpl37a (Large ribosomal subunit protein eL43): located in, ISS
- rpl11: located in, ISS
- rpl35 (Large ribosomal subunit protein uL29): located in, ISS
- tp53: located in, ISS
- rpl34 (Large ribosomal subunit protein eL34): located in, ISS
- UTS1 (Corticotropin-releasing factor domain-containing protein): located in, IDA (part of pancreas; part of islet of Langerhans) PMID:6340106
- rps18 (Small ribosomal subunit protein uS13): located in, ISS
- rps16 (Small ribosomal subunit protein uS9): located in, ISS
- rpl24: located in, ISS
- NFATC1: located in, IDA (part of T cell) PMID:12377217
- rpl23 (Large ribosomal subunit protein uL14): located in, ISS
- rps25 (Small ribosomal subunit protein eS25): located in, ISS
- rpl19 (Large ribosomal subunit protein eL19): located in, ISS
- rps24: located in, ISS
- rpl27 (Large ribosomal subunit protein eL27): located in, ISS
- txn: located in, ISS
- rps29: located in, ISS
- rpl37 (Large ribosomal subunit protein eL37): located in, ISS
- g6pd: located in, IDA (part of liver) PMID:3170825
- rpl41 (Small ribosomal subunit protein eS32): located in, ISS
- rps7 (Small ribosomal subunit protein eS7): located in, ISS
- rpl10a (Large ribosomal subunit protein uL1): located in, ISS
- rpl9 (Large ribosomal subunit protein uL6): located in, ISS
- rpl13 (Large ribosomal subunit protein eL13): located in, ISS
- LDHA: located in, IDA (part of liver) PMID:3170825
- rpl18a (Large ribosomal subunit protein eL20): located in, ISS
- rps23: located in, ISS
- rps8 (Small ribosomal subunit protein eS8): located in, ISS
- rpl15 (Large ribosomal subunit protein eL15): located in, ISS
- STAT6: located in, IDA (part of leukocyte; part of blood) PMID:9683258
- rpl18: located in, ISS
- GNAI3 (Adenylate cyclase-inhibiting G alpha protein): located in, IDA (part of crypt olfactory receptor neuron) PMID:14561860
- rps13 (Small ribosomal subunit protein uS15): located in, ISS
- rpl36a (Large ribosomal subunit protein eL42): located in, ISS
- rps10 (Small ribosomal subunit protein eS10): located in, ISS
- rps19 (Small ribosomal subunit protein eS19): located in, ISS
- Q2HYP8 (NAC-A/B domain-containing protein): located in, ISS
- Q4JI17 (Cation-transporting P-type ATPase C-terminal domain-containing protein): located in, ISS
- rpl32 (Large ribosomal subunit protein eL32): located in, ISS
- ldha: located in, IDA (part of liver) PMID:3170825
- rpl22 (Large ribosomal subunit protein eL22): located in, ISS
- rpl35a (Large ribosomal subunit protein eL33): located in, ISS
- rps6: located in, ISS
- rps21: located in, ISS
- hsp90a.1: located in, ISS
- flot1: located in, IDA (part of B cell) PMID:22450166
- Gnai1 (Guanine nucleotide-binding protein G(i) subunit alpha-1): located in, IDA (part of crypt olfactory receptor neuron) PMID:14561860
- CRIP1: located in, ISS

cytoplasmic side of rough endoplasmic reticulum membrane (cellular component, GO:0098556)
- rps28: located in, ISS
- rpl27: located in, ISS
- rps29: located in, ISS

cytosol (cellular component, GO:0005829)
- LCK (Tyrosine-protein kinase): located in, IDA PMID:25771179
- Q5EG08 (Ig-like domain-containing protein): located in, IDA PMID:19800691
- Inpp5d (phosphatidylinositol-3,4,5-trisphosphate 5-phosphatase): located in, IDA PMID:25743379
- inppl1a (phosphatidylinositol-3,4,5-trisphosphate 5-phosphatase): located in, IDA PMID:25743379
- A0A0C5AMM3 (phosphatidylinositol-3,4,5-trisphosphate 5-phosphatase): located in, IDA PMID:25743379
- Q0GKA9: located in, IDA PMID:19800691
- A0A0C5A9Q6 (phosphatidylinositol-3,4,5-trisphosphate 5-phosphatase): located in, IDA PMID:25743379

cytosolic large ribosomal subunit (cellular component, GO:0022625)
- rpl18: part of, ISS

cytosolic small ribosomal subunit (cellular component, GO:0022627)
- rps28: part of, ISS
- rps18: part of, ISS
- rps29: part of, ISS
- Q90YR3 (Small ribosomal subunit protein uS17): part of, ISS
- rps23: part of, ISS
- rps6: part of, ISS
- rps21: part of, ISS

endoplasmic reticulum (cellular component, GO:0005783)
- rpl34: located in, ISS

extracellular region (cellular component, GO:0005576)
- POMC: located in, IDA
- gh: located in, IDA PMID:23796823; located in, IDA PMID:12957475; located in, IDA PMID:16111526
- H2A: located in, ISS
- txn: located in, ISS
- C9DTM6: located in, IDA PMID:23126429
- P23735 (Ig mu chain C region membrane-bound form): located in, EXP PMID:2119496
- A7LFX3: located in, IDA PMID:23796823; located in, IDA PMID:12957475; located in, IDA PMID:16111526
- IFN: located in, IDA PMID:12969796
- Q6V293: located in, IDA PMID:23796823; located in, IDA PMID:16126422
- cga: located in, ISS

follicle-stimulating hormone complex (cellular component, GO:0016914)
- cga: part of, ISS

intracellular anatomical structure (cellular component, GO:0005622)
- Q0GKW2: located in, IDA PMID:24504017

large ribosomal subunit (cellular component, GO:0015934)
- rpl27: part of, ISS

membrane (cellular component, GO:0016020)
- Q9PUU4 (Integrin beta): located in, IDA (part of neutrophil) PMID:10579386
- Gnal: located in, IDA (part of ciliated olfactory receptor neuron) PMID:14561860
- Q5EG08: located in, IDA PMID:19800691
- tshr: located in, IDA (part of ventral aorta; part of testis; part of ovary) PMID:19523396
- ITGB2 (Integrin beta): located in, IDA (part of neutrophil) PMID:10579386
- esr2: located in, IDA PMID:10753576
- cav1 (Caveolin): located in, IDA (part of B cell) PMID:22450166
- HCD2: located in, IDA (part of liver) PMID:3170825
- TSHR: located in, IDA PMID:17641288; located in, IC PMID:11207219
- GNAI3: located in, IDA (part of microvillous olfactory receptor neuron) PMID:14561860
- Q0GKA9: located in, IDA PMID:19800691
- rho: located in, ISS
- FSHR: located in, IDA PMID:17641288; located in, IC PMID:11514332
- GPR18: located in, IDA (part of gill) PMID:23891864
- Gnai1: located in, IDA (part of microvillous olfactory receptor neuron) PMID:14561860

membrane raft (cellular component, GO:0045121)
- Q0GKW2: located in, IDA PMID:24504017
- flot1: located in, IDA (part of B cell) PMID:22450166

mitochondrial inner membrane (cellular component, GO:0005743)
- rps3: located in, ISS
- mtg1 (Mitochondrial ribosome-associated GTPase 1): located in, ISS

mitochondrial matrix (cellular component, GO:0005759)
- mtg1: located in, ISS

mitochondrial ribosome (cellular component, GO:0005761)
- mtg1: located in, ISS

mitochondrion (cellular component, GO:0005739)
- tp53: located in, ISS

nucleolus (cellular component, GO:0005730)
- rpl11: located in, ISS

nucleus (cellular component, GO:0005634)
- rps3: located in, ISS
- mvp: located in, ISS
- Oct1: located in, IDA PMID:17266766
- rpl11: located in, ISS
- tp53: located in, ISS
- NFATC1: located in, IDA (part of T cell) PMID:12377217
- txn: located in, ISS
- rps7: located in, ISS
- RL10 (60S ribosomal protein l10): located in, ISS
- Oct-2: located in, IDA PMID:17266766
- STAT6: located in, IDA (part of leukocyte; part of blood; part of cellular response to external biotic stimulus) PMID:9683258
- rps19: located in, ISS
- gtf3a: located in, IDA PMID:9426240
- Q2HYP8: located in, ISS
- Q4JI17: located in, ISS
- esr1: located in, ISS
- rps6: located in, ISS
- hsp90a.1: located in, ISS

perinuclear region of cytoplasm (cellular component, GO:0048471)
- rps6: located in, ISS

photoreceptor disc membrane (cellular component, GO:0097381)
- rho: located in, ISS

plasma membrane (cellular component, GO:0005886)
- LCK: located in, IDA PMID:25771179
- Q9W6M6 (Microtubule-associated protein RP/EB family member 1): located in, IDA (part of neutrophil) PMID:10906387
- tshr: located in, ISS
- PRKCA (Protein kinase C): located in, ISS
- Inpp5d: located in, IDA PMID:25743379
- inppl1a: located in, IDA PMID:25743379
- A0A0C5AMM3: located in, IDA PMID:25743379
- P23735: located in, EXP PMID:2119496
- rho: located in, ISS
- A0A0C5A9Q6: located in, IDA PMID:25743379
- flot1: located in, IDA (part of B cell) PMID:22450166
- Q98SV4: located in, IC PMID:11238731

ribosome (cellular component, GO:0005840)
- rps28: part of, ISS
- rps29: part of, ISS

rough endoplasmic reticulum (cellular component, GO:0005791)
- rps28: located in, ISS
- rpl27: located in, ISS
- rps29: located in, ISS
- rps23: located in, ISS
- rpl18: located in, ISS
- rps21: located in, ISS

small ribosomal subunit (cellular component, GO:0015935)
- rps18: part of, ISS

small-subunit processome (cellular component, GO:0032040)
- rps15a: part of, ISS
- rps24: part of, ISS
- rps27a: part of, ISS

tRNA-splicing ligase complex (cellular component, GO:0072669)
- Q2EGP9: part of, ISS

(3S)-3-hydroxyacyl-CoA dehydrogenase (NAD+) activity (molecular function, GO:0003857)
- HCD2: enables, IDA (occurs in liver) PMID:3170825

11-cis retinal binding (molecular function, GO:0005502)
- rho: enables, ISS

CD4 receptor binding (molecular function, GO:0042609)
- LCK: enables, IPI with UniProtKB:Q1W648, UniProtKB:Q1W649, UniProtKB:Q1W650, UniProtKB:Q1W651 PMID:25771179

DNA binding (molecular function, GO:0003677)
- esr2: enables, ISS PMID:9058381

DNA-binding transcription factor activity (molecular function, GO:0003700)
- Oct2: enables, IDA PMID:19041136
- Oct-2: enables, IDA PMID:19041136
- Q56R80: enables, IDA PMID:15900499

DNA-binding transcription factor binding (molecular function, GO:0140297)
- A1YKC3 (OCA domain-containing protein): enables, IMP PMID:19041136

G protein-coupled photoreceptor activity (molecular function, GO:0008020)
- rho: enables, ISS

IgA binding (molecular function, GO:0019862)
- Q2V8M5 (Ig-like domain-containing protein): enables, IPI with UniProtKB:P01878 PMID:20031218

IgG binding (molecular function, GO:0019864)
- Q2V8M5: enables, IPI with UniProtKB:P01869 PMID:20031218; enables, IPI with UniProtKB:P03987-2 PMID:20031218; enables, IPI with UniProtKB:A0A075B5P5 PMID:20031218

IgM binding (molecular function, GO:0001791)
- Q2V8M5: enables, IPI with UniProtKB:P23735 PMID:20031218; enables, IPI with UniProtKB:P01872 PMID:20031218; enables, IPI with UniProtKB:P04221 PMID:20031218

T cell receptor binding (molecular function, GO:0042608)
- LCK: enables, IPI with UniProtKB:A0A0D5CDW0 PMID:25771179

TBP-class protein binding (molecular function, GO:0017025)
- Q2HYP8: enables, ISS

calcium ion binding (molecular function, GO:0005509)
- Q91061 (Ictacalcin): enables, IDA PMID:8883937
- TNNC1 (Troponin C, slow skeletal and cardiac muscles): enables, ISS
- Q9PSF6 (Protein S100): enables, IDA PMID:8883937
- S10I (Protein S100): enables, IDA PMID:8883937

chemoattractant activity (molecular function, GO:0042056)
- PPIA: enables, IDA PMID:23634847
- Q4JI29: enables, IDA PMID:23634847
- A3RL80: enables, IDA PMID:23634847

chemokine activity (molecular function, GO:0008009)
- PPIA: enables, IDA PMID:23634847
- Q4JI29: enables, IDA PMID:23634847
- A3RL80: enables, IDA PMID:23634847

choriogonadotropin hormone binding (molecular function, GO:0038106)
- TSHR: enables, IDA PMID:17641288
- FSHR: enables, IDA PMID:17641288

cis-regulatory region sequence-specific DNA binding (molecular function, GO:0000987)
- Oct1: enables, IDA PMID:17266766; enables, IDA PMID:19041136
- Oct2: enables, IDA PMID:19041136
- Oct-2: enables, IDA PMID:17266766; enables, IDA PMID:19041136
- STAT6: enables, IDA (occurs in leukocyte; occurs in blood; happens during cellular response to phorbol 13-acetate 12-myristate) PMID:9683258
- Q56R80: enables, IDA PMID:15900499

class I DNA-(apurinic or apyrimidinic site) endonuclease activity (molecular function, GO:0140078)
- rps3: enables, ISS

core promoter sequence-specific DNA binding (molecular function, GO:0001046)
- NFATC1: enables, IMP PMID:12377217

creatine kinase activity (molecular function, GO:0004111)
- Q804Z1 (creatine kinase): enables, IDA PMID:11587847
- Q804Z2 (creatine kinase): enables, IDA PMID:11587847

delayed rectifier potassium channel activity (molecular function, GO:0005251)
- Q98SV4: enables, IMP PMID:11238731

follicle-stimulating hormone activity (molecular function, GO:0016913)
- cgba: enables, IDA PMID:17641288
- cga: enables, ISS

follicle-stimulating hormone receptor activity (molecular function, GO:0004963)
- FSHR: enables, IDA PMID:17641288; enables, IMP PMID:11514332

follicle-stimulating hormone receptor binding (molecular function, GO:0031762)
- cgbb: enables, IDA PMID:17641288
- cgba: enables, IDA PMID:17641288

glucose-6-phosphate dehydrogenase activity (molecular function, GO:0004345)
- g6pd: enables, IDA (occurs in liver) PMID:3170825

hormone binding (molecular function, GO:0042562)
- esr2: enables, IDA PMID:10753576; enables, IDA PMID:15081833
- esr1: enables, IDA PMID:15081833

immunoglobulin receptor binding (molecular function, GO:0034987)
- P23735: enables, IPI with UniProtKB:Q2V8M5 PMID:20031218

lactate dehydrogenase activity (molecular function, GO:0004457)
- LDHA: enables, IDA (occurs in liver) PMID:3170825
- ldha: enables, IDA (occurs in liver) PMID:3170825

luteinizing hormone receptor activity (molecular function, GO:0004964)
- TSHR: enables, IDA PMID:17641288; enables, IMP PMID:11207219

lutropin-choriogonadotropic hormone receptor binding (molecular function, GO:0031775)
- cgbb: enables, IDA PMID:17641288

lysozyme activity (molecular function, GO:0003796)
- R4UMR3: enables, IMP PMID:23978564
- LYG: enables, IMP PMID:23978564

membrane destabilizing activity (molecular function, GO:0140912)
- H2A: enables, ISS

molecular condensate scaffold activity (molecular function, GO:0140693)
- tp53: enables, ISS

molecular_function (molecular function, GO:0003674)
- gh: enables, ND
- V5N6P9: enables, ND
- APOA1: enables, ND
- Q6S9E2: enables, ND
- A7LFX3: enables, ND
- Q6V293: enables, ND
- flot1: enables, ND

nuclear estrogen receptor activity (molecular function, GO:0030284)
- esr2: enables, IDA PMID:15081833; enables, IDA PMID:10753576
- esr1: enables, IMP (occurs in leukocyte) PMID:24973517; enables, IDA PMID:15081833

nuclear receptor activity (molecular function, GO:0004879)
- esr2: enables, IDA PMID:10753576

peptidase activity (molecular function, GO:0008233)
- Q58J84 (Granzyme M): enables, IDA (has input UniProtKB:W5UG67) PMID:27216028

peptide binding (molecular function, GO:0042277)
- CRIP1: enables, ISS

peptide hormone binding (molecular function, GO:0017046)
- esr2: enables, IDA PMID:10753576

peroxidase activity (molecular function, GO:0004601)
- C9DTM6: enables, IDA PMID:23126429

promoter-specific chromatin binding (molecular function, GO:1990841)
- tp53: enables, ISS

protein heterodimerization activity (molecular function, GO:0046982)
- Q5EG08: enables, IPI with UniProtKB:Q0GKA4 PMID:19800691; enables, IPI with UniProtKB:Q0GKA9 PMID:19800691
- cgbb: enables, IPI with UniProtKB:Q9YGP3 PMID:17641288
- Q0GKA4 (Ig-like domain-containing protein): enables, IPI with UniProtKB:Q5EG08 PMID:19800691; enables, IPI with UniProtKB:Q0GKA9 PMID:19800691
- Q0GKA9: enables, IPI with UniProtKB:Q5EG08 PMID:19800691; enables, IPI with UniProtKB:Q0GKA4 PMID:19800691
- cga: enables, IPI with UniProtKB:W5UK74 PMID:17641288; enables, IPI with UniProtKB:Q9DG80 PMID:17641288

protein homodimerization activity (molecular function, GO:0042803)
- Q0GKA4: enables, IDA PMID:19800691
- Q0GKA9: enables, IDA PMID:19800691

protein tyrosine kinase binding (molecular function, GO:1990782)
- Q1W650 (Ig-like domain-containing protein): enables, IPI with UniProtKB:W5U6C9 PMID:25771179
- Q1W651 (Ig-like domain-containing protein): enables, IPI with UniProtKB:W5U6C9 PMID:25771179
- cd4-2.2 (Ig-like domain-containing protein): enables, IPI with UniProtKB:W5U6C9 PMID:25771179
- cd4-1 (Ig-like domain-containing protein): enables, IPI with UniProtKB:W5U6C9 PMID:25771179
- A0A0D5CDW0 (Ig-like domain-containing protein): enables, IPI with UniProtKB:W5U6C9 PMID:25771179

protein-containing complex binding (molecular function, GO:0044877)
- tshr: enables, ISS

signaling receptor activity (molecular function, GO:0038023)
- tshr: enables, ISS

steroid hormone binding (molecular function, GO:1990239)
- esr2: enables, IDA PMID:10753576

structural constituent of ribosome (molecular function, GO:0003735)
- rpl24: enables, ISS

thyroid-stimulating hormone receptor activity (molecular function, GO:0004996)
- tshr: enables, ISS; enables, IMP PMID:19523396

transcription coactivator activity (molecular function, GO:0003713)
- Q2HYP8: enables, ISS

transcription coactivator binding (molecular function, GO:0001223)
- Oct1: enables, IMP PMID:19041136
- Oct2: enables, IMP PMID:19041136
- Oct-2: enables, IMP PMID:19041136

transcription corepressor activity (molecular function, GO:0003714)
- hdac3 (Histone deacetylase): enables, ISS

zinc ion binding (molecular function, GO:0008270)
- rps29: enables, ISS
- CRIP1: enables, ISS
